# primary ciliary dyskinesia 49

Organism: Xenopus tropicalis
Source: Alliance of Genome Resources disease annotations
Evidence codes: IEA electronic annotation

A primary ciliary dyskinesia characterized by onset of recurrent respiratory infections, chronic cough, and bronchiectasis in early childhood due to defective ciliary clearance and male infertility due to defective flagellar morphology and function that has material basis in compound heterozygous mutation in the CFAP74 gene on chromosome 1p36. Situs abnormalities have not been reported.

Associated genes (1):
- cfap74 (cilia and flagella associated protein 74): implicated via orthology, IEA based on CFAP74 (Hsa)

Identifier: DOID:0070762
Synonyms: CFAP74-related condition; CILD49; primary ciliary dyskinesia-49 without situs inversus
Parent terms: is a autosomal recessive disease; is a primary ciliary dyskinesia
